RXRA (retinoid X receptor alpha) (part 7 of 8)
Homo sapiens, UniBind robust binding sites

Method: ChIP-seq peaks with a well-placed motif match, within 1000 bases of a transcription start site; from most of the collection's experiments

Genes with a site, most supported first, continued:
ENSG00000226191, ENSG00000289367, TUBB8, AL355597.1, ENSG00000234962, LOC124902532, PFKP, PITRM1, RNU6-163P, LINC00705, AKR1E2, AKR1C1, U8, ENSG00000224251, LOC124900291, NET1, ENSG00000288922, ENSG00000289934, ENSG00000278982, ENSG00000230121, GATA3-AS1, ENSG00000230322, AL512770.1, ENSG00000289395, LOC105376419,
ENSG00000237470, ENSG00000228181, FAM171A1, TRDMT1, ST8SIA6, STAM, STAM-DT, ENSG00000236960, ENSG00000279631, BMI1, AL158211.3, AL513128.3, ENSG00000279819, ENSG00000277563, AL512598.1, GPR158, MYO3A, RN7SKP132, ODAD2, AL390866.1, WAC, ENSG00000254635, SPTLC1P1, ENSG00000286694, ENSG00000228816,
AL353600.1, LINC00838, AL117336.1, ZNF248, ENSG00000236514, ZNF33A, HSD17B7P2, LOC441666, LINC02623, SNORD3J, ZNF485, CAP1P2, ENSG00000226808, AL137026.1, ENSG00000277288, ALOX5, ENSG00000248682, AC060234.3, TIMM23B-AGAP6, TIMM23B, PARG, ANK3, LINC00845, RNU6-1250P, ATOH7,
ENSG00000234102, HNRNPH3, RUFY2, ENSG00000221184, AL359844.1, HKDC1, FAM241B, COL13A1, EIF4EBP2, NODAL, PALD1, TBATA, ENSG00000289592, ENSG00000215086, RNU6-883P, AC073389.1, CAMK2G, AL596247.1, DUSP13B, RNA5SP321, DLG5, ENSG00000233871, RPS24, LOC124902568, AL356753.1,
AL133481.1, AL132656.3, DYDC2, NUTM2A-AS1, LINC00863, ENSG00000228055, ENSG00000231569, MINPP1, MIR4678, ENSG00000286445, AL138767.1, MLDHR, LIPN, ANKRD22, ACTA2-AS1, RPP30, ENSG00000224851, HECTD2, FGFBP3-AS1, CYP26A1, SLC35G1, PLCE1, ENSG00000276490, CYP2C19, ENSG00000230338,
CYP2C9, CYP2C8, PAWRP1, PDLIM1, ALDH18A1, ENTPD1, CC2D2B, AL136181.1, ENSG00000237169, RRP12, PGAM1, GOLGA7B, GOLGA7B-DT, CPN1, CHUK, ENSG00000227492, CWF19L1, BLOC1S2, SLF2, AL138762.1, LZTS2, SFXN3, POLL, DPCD, FGF8,
NPM3, SLC68A1, TRIM8, ENSG00000272933, RPS15AP29, RPEL1, MIR609, MIR4482, ENSG00000228261, AL353740.1, AL360182.2, AL139120.1, RNU6-709P, VWA2, ENSG00000228169, LOC101927692, ATRNL1, PNLIPRP1, PDZD8, LINC02944, FAM204A, LINC00867, AL139407.1, NANOS1, LINC03036,
TIAL1, RPS8P4, BAG3, AC009988.1, AL731566.3, AC063960.1, HTRA1, ENSG00000285955, FAM24B, C10orf88B, ENSG00000227586, LINC02641, LHPP, ZRANB1, AL731577.1, ENSG00000270778, MKI67, GLRX3, ENSG00000230098, PPP2R2D, LRRC27, LINC02870, INPP5A, ENSG00000289039, ENSG00000289633,
ADGRA1, KNDC1, AL592071.1, ADAM8, ECHS1, ENSG00000254536, AC136475.3, LRRC56, MIR210, MIR210HG, ENSG00000279672, CEND1, POLR2L, BRSK2, DUSP8, KRTAP5-AS1, KRTAP5-5, FAM99B, ENSG00000230980, TSPAN32, C11orf21, ENSG00000276105, ENSG00000276494, NAP1L4, XNDC1CP,
TRPC2, RNU7-50P, OR52K1, MMP26, OR51S1, AC104389.2, TRIM22, OR52N2, LOC124902623, TPP1, MRPL17, AC107884.2, LMO1, AC091053.2, ENSG00000255159, ENSG00000255463, RPL21P97, ADM, LYVE1, GALNT18, DKK3, AC013549.3, RASSF10, ENSG00000254670, ENSG00000255018,
LINC02683, RRAS2, ENSG00000254789, MIR6073, PLEKHA7, MIR4694, ENSG00000279266, SVIP, AC006299.1, ANO3, CCDC34, LGR4-AS1, MPPED2, ENSG00000285283, KIAA1549L, ENSG00000284969, FBXO3, LINC02722, LMO2, ENSG00000220204, EHF, CD44, CD44-DT, PAMR1, LOC100419712,
C11orf96, CD82, MAPK8IP1, AC116021.1, CKAP5, LRP4-AS1, LRP4, AC021573.1, CSTPP1, ENSG00000243802, NUP160, ENSG00000254879, MIR3161, OR4C48P, ENSG00000254457, RN7SL605P, BTBD18, ENSG00000254601, ENSG00000255146, ENSG00000289621, LOC100422398, ENSG00000254799, PFPLP, TCN1, MS4A6E,
AP000777.2, TMEM109, TMEM109-DT, TMEM132A, ENSG00000256196, FTH1, ENSG00000279491, LINC02733, INCENP, AP002793.1, ASRGL1, AP003306.2, TMEM223, MIR6514, AP001160.4, PLAAT2, ENSG00000270269, RCOR2, VEGFB, AP001453.1, CATSPERZ, LOC102723878, RPS6KA4, AP005273.2, SLC22A11,
ENSG00000289058, NRXN2, MAP4K2, NAALADL1, TM7SF2, SLC22A20P, TIGD3, ENSG00000289231, MASCRNA, SCYL1, FAM89B, MIR4489, OVOL1-AS1, GAL3ST3, ENSG00000289560, BRMS1, BRD9P1, AP001107.5, LOC124900311, PELI3, ENSG00000255517, CCS, CCDC87, LRFN4, MIR3163,
ENSG00000179038, TBC1D10C, CDK2AP2, ENSG00000289343, TBX10, ENSG00000254610, ENSG00000290995, MYEOV, ENSG00000255606, LINC02747, ENSG00000279459, DHCR7-DT, KRTAP5-14P, LOC124902815, INPPL1, ATG16L2, AP002761.4, ARHGEF17-AS1, ENSG00000256448, DNAJB13, AP001372.1, RN7SKP297, RNF169, AP001972.4, TPBGL,
AP003031.1, WNT11, AP001189.5, AP003119.1, CAPN5, GDPD4, THRSP, ALG8, KCTD21-AS1, NARS2, ENSG00000279900, AP003128.1, AP003059.1, PRSS23, LOC101929104, LOC100420680, TUBAP2, LINC02756, AP003718.1, ENSG00000279454, ENSG00000278953, C11orf97, PIWIL4-AS1, SRSF8, SESN3,
ENSG00000255504, RPS6P17, MMP7, MMP20, LINC02552, CASP5, ENSG00000288255, ENSG00000289383, CARD18, RNU6-277P, MSANTD4, SMARCE1P1, RAB39A, ENSG00000270423, ENSG00000289465, ZC3H12C, RDX, LOC124902752, ENSG00000270202, BTG4, MIR34C, MIR34B, AP002008.1, LAYN, ALG9,
CRYAB, ENSG00000255231, ENSG00000213234, LINC02764, NCAM1, TMPRSS5, AP000462.1, LOC124902826, ENSG00000235910, AP000757.2, FXYD6-AS1, AP001267.2, TMEM25, TTC36-AS1, ENSG00000255422, AP003392.4, HINFP, LOC124900316, C1QTNF5, ENSG00000254892, ENSG00000289553, ENSG00000288047, LOC107984399, SORL1, AP001977.1,
MIR125B1, MIR100, UBASH3B, AP002762.3, JHY, CLMP, LOC124900305, SCN3B, VWA5A, OR8B6P, ENSG00000229386, NRGN, ESAM, ROBO3, HEPACAM, ENSG00000260209, RPUSD4, SIRAL1, ENSG00000257271, ETS1-AS1, ENSG00000288975, FLI1, MIR8052, AP002856.3, NTM,
AP003025.2, ENSG00000279711, GLB1L2, LINC02714, ENSG00000256948, ERC1, AC004803.1, AC004672.2, LINC00942, WNT5B, AC005342.2, LINC00940, ENSG00000246627, AC005841.1, FOXM1, RHNO1, LOC124902860, TULP3, AC125807.2, AC005865.2, ENSG00000291189, DYRK4, AC005845.1, AC005840.2, ENSG00000276718,
ENSG00000255966, PTMS, LAG3, CD4, CDCA3, ENO2, RNU6-485P, CD163L1, CD163, APOBEC1, SLC2A3, RPS20P28, ENSG00000284697, ZNF705A, ENSG00000288954, CLEC4E, ENSG00000256004, A2ML1, ENSG00000256937, ENSG00000256720, LINC00987, MIR1244-3, LINC02367, CLEC2B, LINC02470,
CLEC12B, KLRD1, KLRC4, ENSG00000255819, KLRC2, ENSG00000255641, STYK1, LINC02366, ENSG00000255790, RNU7-60P, MIR614, FAM234B, AC007527.1, RNU6-491P, RN7SKP134, ART4, AC073651.1, AEBP2, PDE3A, IAPP, AC010185.1, AC008250.1, LINC02955, RN7SL38P, FAM133GP,
RASSF8-AS1, ENSG00000290042, AC087257.1, MRPS35, ENSG00000256377, KLHL42, MANSC4, ERGIC2, ENSG00000291250, ENSG00000256159, ENSG00000276058, SYT10, ENSG00000274293, SLC2A13, LRRK2, LINC01779, CNTN1, AC090630.1, AC006197.2, NELL2, AC009248.2, ENSG00000278896, LOC124902923, AC008083.3, ENSG00000280054,
AC004241.4, VDR, AC121338.2, COL2A1, ENSG00000279875, ZNF641, AC090115.1, AC117498.1, RND1, DRC2, RPL32P27, DDN, DDN-AS1, AC125611.3, C1QL4, FAIM2, AC008147.1, MIR1293, CSRNP2, CELA1, SLC4A8, GALNT6, FIGNL2, KRT7, KRT7-AS,
ENSG00000257830, ENSG00000257808, HOTAIR, HOXC-AS2, HOXC6, HOXC4, LINC02381, SMUG1, SCAT2, NFE2, GTSF1, PDE1B, MUCL1, ENSG00000179899, ENSG00000289965, ITGA7, AC034102.8, AC034102.7, ZBTB39, LRP1, LRP1-AS, MARCHF9, ENSG00000257146, TBK1, AC135279.4,
RASSF3-AS1, MSRB3, LINC02454, LOC105369187, HMGA2-AS1, RPL21P18, RNA5SP362, AC073530.1, LINC02420, AC078777.1, RPL39P28, AC022511.1, ENSG00000251301, ENSG00000289173, AC020656.2, AC020656.1, ENSG00000257139, ENSG00000289283, PTPRB, TPH2, ENSG00000236333, RNU6-1012P, GLIPR1L1, AC121761.2, ENSG00000257497,
ENSG00000198923, AC011611.2, ENSG00000257956, ENSG00000258048, SNRPGP20, RASSF9, ENSG00000289384, ENSG00000257820, LINC02823, LINC02404, LINC02391, ENSG00000205056, MTCH2P2, PLEKHG7, LOC105369908, AC138123.1, LINC02412, ENSG00000257360, PLXNC1, AC073655.3, ENSG00000289510, METAP2, ENSG00000283422, ENSG00000287454, CFAP54,
NEDD1, AC007656.4, RNU4-41P, ANKS1B, AC078916.1, AC063948.1, ENSG00000258230, RNA5SP368, NUP37, PARPBP, ENSG00000283052, ENSG00000257415, LINC02401, HCFC2, GLT8D2, NOPCHAP1, C12orf75, CASC18, AC079174.1, MTERF2, ABTB3, LOC196469, ISCU, SELPLG, MIR4496,
ENSG00000256262, UNG, FAM222A-AS1, ENSG00000286220, ENSG00000290863, ENSG00000289311, VHRT, MIR6760, NAA25, RPH3A, DTX1, TBX3, AC009804.2, AC078880.4, LINC00173, MAP1LC3B2, KSR2, BICDL1, CABP1, CABP1-DT, UNC119B, OASL2P, AC069209.1, AC069209.2, MIR7107,
CFAP251, HIP1R, ATP6V0A2, ENSG00000280097, ENSG00000278973, ENSG00000280444, LOC124903045, RPL22P19, AACS, ENSG00000255900, AC006065.4, ENSG00000278866, LINC02372, LOC105370061, AC079949.1, AC079949.2, AC079949.5, ENSG00000256906, ENSG00000279478, ENSG00000279650, ENSG00000222438, ENSG00000280217, MMP17, AC131009.2, FBRSL1,
PXMP2, POLE, ENSG00000256632, ANKLE2, TPTE2-AS1, ZMYM2, SKA3, MRPL57, ENSG00000235438, MIPEPP3, LOC101928764, SACS, LINC00327, LOC124903135, MIR2276, SPATA13-AS1, RNF6, AL138966.2, WASF3, AL159978.1, ENSG00000223782, ENSG00000229609, ENSG00000247381, FLT3, PAN3,
SLC7A1, UBL3, KATNAL1, ENSG00000225039, HSPH1, PDS5B, AL161891.1, LINC02343, SMAD9, RNY3P9, SUGT1P3, KBTBD6, KBTBD6-DT, MTRF1, RGCC, ENSG00000288600, ENSG00000271216, ENOX1, AL162713.1, AL162713.2, ENSG00000277831, ENSG00000237361, LOC105370185, AL359706.1, ENSG00000229303,
SIAH3, LRRC63, AL139801.1, AL359880.1, AL157369.1, LPAR6, RCBTB2, AL157813.1, ENSG00000287599, ENSG00000289900, LINC00462, ENSG00000223724, EBPL, SPRYD7, RNU6-65P, NEK5, LOC101929657, CKAP2, CKAP2-DT, ENSG00000290856, MIR759, ENSG00000237092, AL445288.1, ENSG00000276208, ENSG00000271190,
PCDH9, KLF5, ENSG00000223880, AL139230.1, ENSG00000178734, ENSG00000223458, SLAIN1, MIR3665, ENSG00000225579, POU4F1, ENSG00000271395, MIR17HG, HS6ST3, OXGR1, ENSG00000286334, AL445223.1, DOCK9, ENSG00000260992, GPR18, HMGB3P4, AL137139.2, AL355338.1, ENSG00000270632, NALCN, ENSG00000279702,
LINC00460, EFNB2, AL354741.1, TNFSF13B, AL163541.1, AL355974.2, ENSG00000290808, AL139384.2, F10-AS2, GRTP1-AS1, ADPRHL1, TFDP1, ENSG00000233695, GAS6, GAS6-DT, ENSG00000260910, C13orf46, OR11G1P, RNA5SP382, RPS26P9, ENSG00000259130, RNASE3, RNASE2, LOC100129923, HNRNPC,
AL161747.2, ENSG00000256350, TRAV5, TRAV13-2, TRAV14DV4, TRAV8-6, TRAV31, TRAV40, TRDD3, TRAJ30, ABHD4, AC243965.2, OR6J1, SLC7A7, RBM23, ENSG00000237054, CIROP, SLC7A8, ENSG00000270433, NGDN, JPH4, AL135999.3, ENSG00000258887, ADCY4, CMA1,
CTSG, AL161663.2, ENSG00000257976, LINC02293, COCH, ENSG00000283016, RNU6-8, AL136298.1, EGLN3, ENSG00000258897, EAPP, BAZ1A, RPL23AP70, AL133163.2, KRT18P6, SSTR1, LRFN5, PRPF39, PRPF39-DT, FANCM, RN7SL3, RNU6-189P, VCPKMT, NIN, ENSG00000258711,
TMX1, LINC00640, ERO1A, PSMC6, FERMT2, LINC02331, AL138995.1, ARMH4, ENSG00000180189, DAAM1, CCDC175, LINC03033, LINC01303, HIF1A-AS3, KCNH5, SPTB, CHURC1-FNTB, CHURC1, MIR4706, LINC02324, TMEM229B, RN7SL369P, ZFYVE26, RN7SL108P, LOC107984709,
ENSG00000258967, DCAF5, EXD2, GALNT16, AL359317.1, LOC124900353, ENSG00000258689, ENSG00000275630, SNORD56B, AC004828.1, DCAF4, PAPLN, MIR4505, LINC02274, AC005519.1, NPC2, ISCA2, PROX2, PGF, ENSG00000279594, BATF, ENSG00000242951, IFT43, VASH1, ENSG00000258569,
AF111169.3, ANGEL1, LINC01629, ENSG00000243225, SNW1, SLIRP-OT1, FLRT2, LINC02328, ENSG00000258826, EML5, ENSG00000283627, RN7SKP107, LINC00642, LINC02317, AL139193.1, AL135818.2, ENSG00000258774, TC2N, ENSG00000258595, COX8C, ASB2, DDX24, IFI27L1, PPP4R4, SERPINA6,
SERPINA2, SERPINA5, SERPINA3, LINC02292, BDKRB1, AL355102.3, ATG2B, GSKIP, AK7, ENSG00000259059, AL158800.1, LINC02325, ENSG00000258504, AL157871.6, ENSG00000258666, LINC00523, ENSG00000289278, DIO3OS, MIR4309, LINC02323, AL132801.1, RNU7-160P, RD3L, KIF26A, ENSG00000258748,
ENSG00000289840, LINC02280, AKT1, VESTAR, PLD4, AHNAK2, CDCA4, GPR132, LOC124903398, BTBD6, ENSG00000279495, TEX22, CRIP2, MIR8071-1, IGHG4, MIR8071-2, IGHG2, IGHG1, IGHVIII-5-2, IGHV4-34, IGHV3-38, IGHVIII-38-1, IGHV4-39, IGHV3-72, IGHV4-80,
IGHVIII-82, ATP10A, LINC02346, ENSG00000286884, APBA2, AC174469.1, LINC02249, RNU6-466P, CHRNA7, GREM1, GREM1-AS1, GOLGA8B, TUBAP11, AC078909.1, ENSG00000288808, LINC01852, ENSG00000175779, ENSG00000259269, ENSG00000137843, PLCB2, C15orf62, RHOV, ENSG00000274798, ENSG00000259521, OIP5-AS1,
TYRO3, AC073657.1, ENSG00000260282, TTBK2, ATP5PDP1, PDIA3, CATSPER2P1, MFAP1, WDR76, SORD2P, SORD, SLC28A2-AS1, AC051619.11, AC025580.3, LOC105370802, LOC124900354, FBN1, FBN1-DT, FGF7, HDC, ENSG00000259773, TIPE3, MIR7973-1, MIR7973-2, AC023906.2,
MYO5A, WDR72, NEDD4, AC068726.1, MNS1, AC025271.4, ENSG00000259285, AC084781.1, AC084781.2, LIPC-AS1, AC018904.2, ENSG00000259353, ENSG00000259738, MYO1E, GTF2A2, ENSG00000259564, C2CD4A, MIR190A, AC103740.2, RAB8B, DAPK2-AS1, PCLAF, ENSG00000259316, PIF1, MTFMT,
IGDCC3, HACD3, AC011939.2, SMASR, PIAS1, ENSG00000289998, MIR4312, ANP32A, EWSAT1, KIF23, KIF23-AS1, ENSG00000289525, AC048383.1, LINC02205, LINC02204, SALRNA3, CELF6, LINC02259, TBC1D21, ENSG00000260624, AC023300.1, AC090826.2, ENSG00000286696, ENSG00000260103, AC012435.3,
EDC3, MPI, SCAMP5, AC105137.2, CIMAP1C, ENSG00000246877, FBXO22, TMEM266, ISL2, PSTPIP1, AC090181.2, LINGO1, LINGO1-AS2, ENSG00000214646, SH2D7, ENSG00000259474, HYKK, TMED3, ENSG00000259642, AC015871.4, BCL2A1, FAH, ABHD17C, MIR549A, ENSG00000289704,
UBE2Q2P2, UBE2Q2P6, ENSG00000290946, CPEB1, CPEB1-AS1, FSD2, ADAMTSL3, ALPK3, MIR1276, KLHL25, POLGARF, ENSG00000279708, PLIN1, MIR5094, MIR5009, ARPIN, ARPIN-AP3S2, ENSG00000259273, ZNF710, MIR3174, AC103739.1, RCCD1, ENSG00000258384, AC123784.1, CRAT37,
ENSG00000272298, ENSG00000258527, RGMA, ENSG00000258754, RPL26P5, ENSG00000280304, AC012409.1, MIR1469, SCDAL, ENSG00000251209, AC024651.2, ARRDC4, SYNM, ENSG00000259475, ENSG00000259356, ENSG00000259205, LOC102723335, RNU6-181P, LRRK1, ALDH1A3-AS1, AC019254.2, CHSY1, RNU6-807P, DDX11L10, ENSG00000260803,
RHBDF1, AXIN1, MRPL28, PGAP6, RPL23AP5, NME4, RAB11FIP3, RHOT2, ENSG00000279441, RPUSD1, CHTF18, SSTR5, SSTR5-AS1, CACNA1H, AC120498.6, TSR3, GNPTG, AL031600.2, AL031705.1, AL031710.2, MSRB1, MIR1225, TRAF7, SNORD60, SNHG19,
ENSG00000281010, BRICD5, TEDC2, ENSG00000260874, ENSG00000279520, AMDHD2, MIR3178, PDPK1, PRSS27, ELOB, AC092117.1, PRSS22, AC003965.2, ENSG00000289222, PAQR4, LOC100128770, MMP25, LOC124903629, MEFV, ZNF597, ENSG00000263212, AC006111.1, SLX4, TFAP4, RN7SL850P,
ROGDI, UBN1, GLYR1, ENSG00000260338, LITAFD, AC087190.2, ATF7IP2, AC027277.2, PRM3, LOC124900380, RMI2, LOC105371083, ENSG00000262703, ENSG00000262420, AC007601.2, AC109597.2, ENSG00000262097, MIR193B, ABCC6P2, ENSG00000290943, MPV17L, ENSG00000261130, MYH11, AC009152.6, XYLT1,
ABCC6P1, AC136618.1, TMC5-AS1, CCP110, GPRC5B, UMOD, ACSM5, ACSM2A, ACSM2B, ENSG00000274730, ENSG00000275908, CRYM, SMG1P3, MIR3680-1, IGSF6, MOSMO, AC092119.3, GGA2, PLK1, PRKCB, SLC5A11, LINC02175, LINC02195, NSMCE1-DT, NSMCE1,
IL4R, AC106739.1, KATNIP, GTF3C1, IL27, ENSG00000278665, ENSG00000278725, AC145285.2, NFATC2IP, ENSG00000289080, AC009093.6, ENSG00000290680, ENSG00000279583, MIR3680-2, SPN, AC009133.2, ENSG00000279789, HIRIP3, INO80E, CORO1A, ENSG00000261416, MYL11, ENSG00000260678, ENSG00000289930, ITGAX,
AC026471.1, TGFB1I1, ENSG00000260472, LINC01566, ENSG00000287163, ENSG00000280376, HDIP1, LOC100420642, AC026470.2, RPL34P29, LOC124900375, ENSG00000260031, ADCY7, BRD7, AC007493.2, AC007608.2, SNX20, AC007728.3, RNA5SP426, AC025810.1, AC027688.2, MPHOSPH10P1, ENSG00000288801, RPGRIP1L, ENSG00000280392,
IRX3, RPL31P56, MMP2, ENSG00000279030, LPCAT2, ENSG00000260765, ENSG00000228695, CES1P1, GNAO1-DT, MT1M, MT1G, MT1H, MIR138-2, CETP, NLRC5, CCL22, POLR2C, ADGRG5, ENSG00000260828, ENSG00000260186, SETD6, ENSG00000289004, ENSG00000279889, ENSG00000259846, ENSG00000278893,
NAE1, ENSG00000288854, B3GNT9, ENSG00000262691, LRRC36, HSD11B2, AC009061.1, AGRP, AC027682.5, AC027682.4, THAP11, LCAT, ENSG00000289618, ENSG00000262962, AC020978.3, AC020978.5, MIR6773, RNU4-30P, ENSG00000279693, SMPD3, AC099521.3, TANGO6, AC009137.1, HAS3, ENSG00000260914,
EXOSC6, DDX19A, DDX19A-DT, SNORD111, ENSG00000279815, ENSG00000279122, AC010547.2, PHLPP2, AC009097.4, ENSG00000279592, ZNF821, AC009127.1, DHODH, AC009087.1, ZFHX3-AS1, AC116667.1, AC116667.2, ENSG00000279420, AC009120.5, RNU6-237P, ZFP1, ADAT1, ENSG00000287194, CPHXL, WWOX-AS2,
ENSG00000260479, AC092376.1, RNA5SP431, ENSG00000278985, BCO1, CMIP, SDR42E1, ENSG00000261235, RN7SKP190, AC009063.1, KCNG4, RN7SL381P, ENSG00000279907, AC092723.4, AC135012.2, ENSG00000289423, ENSG00000289336, ENSG00000280419, AC126696.1, LOC105371401, ENSG00000260420, AC134312.6, CTU2, PIEZO1, CDT1,
LINC00304, SLC22A31, ZNF778, SPATA2L, DRC4, SCGB1C2, DOC2B, AC129507.3, LIAT1, LOC105371430, NXN, AC144836.1, SLC43A2, SERPINF1, RPA1, SMYD4, RTN4RL1-AS1, RTN4RL1, DPH1, ENSG00000280333, ENSG00000279040, AC090617.2, AC090617.1, LOC101927839, MNT,
PAFAH1B1, P2RX5, P2RX5-TAX1BP3, P2RX1, ATP2A3, AC087292.1, RN7SL774P, SPNS3, GGT6, ALOX15, PLD2, ENSG00000230201, RN7SL784P, RNF167, SLC25A11, ENO3, AC004771.2, ENSG00000262678, ZFP3, ZFP3-DT, NUP88, RPAIN, AIPL1, PIMREG, PITPNM3,
SLC16A13, CLEC10A, ENSG00000289977, ENSG00000262302, EIF5A, ACAP1, PLSCR3, MPDU1, MPDU1-AS1, ENSG00000280046, CNTROB, TRAPPC1, GUCY2D, TMEM107, ENSG00000266824, ENSG00000279152, LINC00324, CTC1, PIK3R5, PIK3R5-DT, AC002091.1, CFAP52, STX8, ENSG00000264176, ENSG00000263684,
MIR744, LINC02093, MIR548H3, AC005304.1, RPL23AP76, AC093484.2, AC022596.2, MYO15A, LLGL1, SHMT1, TRIM16L, ENSG00000265185, EPN2, RPS2P46, ENSG00000262681, ALDH3A1, ENSG00000230607, AC015726.1, SPECC1-DT, AC004702.1, RNU6-1057P, AC087393.2, LINC01563, NATD1, LINC02693,
ENSG00000264245, ENSG00000266050, ENSG00000263368, LGALS9, NLK, ENSG00000288923, PYY2, SEBOX, SLC46A1, RPS7P1, AC010761.2, ENSG00000264138, LOC101927018, SEZ6, NUFIP2, ENSG00000264031, ABHD15, GIT1, ANKRD13B, CORO6, AC104984.3, AC138207.9, ENSG00000265798, NF1, MIR4733HG,
EVI2A, AC007923.1, SUZ12, ENSG00000264300, LNCMB1, ENSG00000265794, PSMD11, AC004147.1, CCL2, NLE1, AC022706.1, SLFN13, AC015911.2, ENSG00000271013, CCL16, CCL23, CCL18, LOC101927369, ZNHIT3, AC243571.2, DDX52, YWHAEP7, AC006449.1, EPOP, ENSG00000279119,
LASP1, AC006441.3, PLXDC1, ENSG00000280177, ENSG00000265460, FBXL20, AC005288.1, CSF3, MIR6884, MED24, ENSG00000279199, RARA-AS1, RNA5SP441, TOP2A, LOC105371773, ENSG00000264488, KRTAP29-1, KRTAP16-1, TBC1D3P7, KRT35, KRT15, NT5C3B, RAB5C, ENSG00000267261, ENSG00000267658,
KCNH4, AC099811.4, AC067852.3, MIR5010, TUBG2, PLEKHH3, CNTD1, COA3, AOC3, IFI35, RND2, TMEM106A, RNU2-4P, ENSG00000267604, CD300LG, NAGS, LOC105371789, MIR6782, AC003043.2, ITGA2B, C1QL1, MIR6784, ENSG00000233483, ENSG00000267278, PLEKHM1,
ENSG00000291175, ENSG00000261575, ENSG00000291018, ITGB3, ENSG00000259753, AC018521.6, ENSG00000263798, AC018521.2, PRR15L, ENSG00000289599, AC004477.2, MIR10A, MIR3185, AC091179.1, ENSG00000251461, ABI3, GNGT2, PHOSPHO1, AC091180.5, NGFR, AC027801.1, DLX4, AC002401.4, AC002401.3, ENSG00000262759,
MYCBPAP, AC021491.1, LOC105371824, ENSG00000278963, ENSG00000290053, RPL5P33, ENSG00000263096, MMD, AC090618.1, RNU6-1158P, TRIM25, AC015912.3, SCPEP1, AC004584.3, MSI2-AS1, ENSG00000264914, AC015813.4, MKS1, LPO, LOC105371841, MPO, TSPOAP1, MIR142HG, MIR4736, ENSG00000285897,
RNU1-108P, ENSG00000278863, ENSG00000267526, ENSG00000267416, AC025048.1, H3P42, ENSG00000213228, ENSG00000267678, TBX2, AC005746.2, ENSG00000267280, AC080038.2, MRC2, LOC107985020, TANC2, AC005828.4, ACE, ENSG00000270587, MAP3K3, CSHL1, GH1, PECAM1, ENSG00000256826, ENSG00000271779, SMURF2,
ENSG00000265298, ARHGAP27P1-BPTFP1-KPNA2P3, MIR6080, ENSG00000272400, AXIN2, PRKCA, ENSG00000264630, ENSG00000266858, ENSG00000267472, ABCA8, PRO1804, MAP2K6, ENSG00000228639, LINC01152, ENSG00000266501, AC097641.2, DNAI2, GPR142, RNA5SP448, GPRC5C, LOC107985074, CD300H, CD300E, FADS6, OTOP2,
ENSG00000270993, ENSG00000228007, MIR6785, RECQL5, SAP30BP, TRIM47, TRIM65, AC087289.2, SRP68, EXOC7, ENSG00000267376, SNORD1C, ENSG00000267084, SEPTIN9-DT, LOC112268198, LINC01987, TMC8, IL40, BIRC5, LOC124900399, CBX2, LINC01979, CCDC40, TBC1D16, AC087741.1,
LOC124904076, AC127496.3, BAIAP2-DT, LMTK1, PVALEF, ENSG00000260005, TMEM105, LINC03048, AC110285.5, AC110285.2, ENSG00000289913, ENSG00000289182, CCDC137, OXLD1, ENSG00000278876, ANAPC11, ALYREF, NPB, AC145207.7, GPS1, CD7, ENSG00000279066, MIR4525, RAB40B, ENSG00000289945,
FN3K, AC024361.1, AC130371.1, AC130371.2, ENSG00000288807, ENSG00000262352, MIR8078, ROCK1P1, USP14, AP001178.3, AP001178.1, AP005057.1, LOC105371956, ENSG00000266397, ENSG00000264186, LPIN2, MYOM1, RPL21P127, AP001496.1, L3MBTL4, ENSG00000266149, TOMM20P3, AP000864.1, AP006219.2, ENSG00000263682,
SPIRE1, AP005131.4, MC2R, ENSG00000264289, AC091588.1, AC027449.1, LAMA3, LINC02958, CABYR, AC018697.1, ZNF521, TAF4B, KCTD1, AQP4, LOC105372040, CDH2-AS1, AC021549.1, B4GALT6, AC017100.1, MEP1B, AC015563.1, ENSG00000228835, MAPRE2, ZNF396, GALNT1,
AC090229.1, ENSG00000267797, COSMOC, FHOD3, MIR4318, MIR5583-1, MIR5583-2, ENSG00000225253, ENSG00000267337, ENSG00000280365, HAUS1, IER3IP1, ENSG00000267228, DYM-AS1, AC100778.1, AC100778.4, LIPG, MBD1, ELAC1, ENSG00000267699, AC016383.2, LINC01919, RAB27B, AC007673.1, LINC01929,
RPL21P126, AC027584.1, ENSG00000267146, WDR7-OT1, RNU6-742P, ZNF532, SEC11C, AC016229.1, RPLP0P12, AC090409.1, RNF152, SERPINB7, LINC01924, SOCS6, ENSG00000266304, ENSG00000265946, ENSG00000235297, AC015819.2, AC090338.1, AC103808.3, ZNF516-AS1, ENSG00000279811, AC123786.3, NFATC1, AC114341.1,
SLC66A2, RBFA, AC090360.1, PARD6G-AS1, ENSG00000282508, MIER2, CIMAP1D, ENSG00000267530, LOC101928450, MIR3187, PRTN3, KISS1R, AC004528.1, CNN2, GPX4, ENSG00000288704, EFNA2, MBD3, TCF3, AC012615.4, ABHD17A, BTBD2, SPPL2B, LSM7, LINC01775,
RNU6-993P, ENSG00000105694, AC092068.2, AC092068.1, GNA11, KF456478.1, S1PR4, ENSG00000289471, FZR1, ENSG00000252408, TBXA2R, CACTIN-AS1, MATK, ENSG00000289254, AC016586.1, MAP2K2, EBI3, TMIGD2, AC104521.1, MIR4746, AC005339.1, ENSG00000267484, UHRF1, LOC105372253, NRTN,
FUT3, CAPS, AC104532.2, ENSG00000284490, DENND1C, AC010503.1, AC010503.2, TNFSF14, MIR6791, ENSG00000290427, ZNF557, MBD3L3, CAMSAP3, MIR6792, MCEMP1, CD209, LRRC8E, AC022146.2, ANGPTL4, ZNF426, ZNF426-DT, ENSG00000266950, COL5A3, RDH8, P2RY11,
AC011511.3, CDC37, MIR1181, ATG4D, SLC44A2, QTRT1, DOCK6, SWSAP1, AC024575.1, ZNF833P, ZNF439, ENSG00000286098, ZNF20, ZNF563, ZNF791, ZNF490, GET3, MIR5684, AC018761.2, RTBDN-AS1, SYCE2, MIR5695, DAND5, ENSG00000267417, PODNL1,
MIR1199, ENSG00000141858, ENSG00000268564, BRD4, AC005776.2, CYP4F22, ENSG00000267594, ENSG00000269243, HSH2D, ENSG00000290070, AC008764.7, SIN3B, AC010319.5, SLC27A1, ENSG00000279300, MAP1S, JAK3, AC010335.1, AC005253.1, CRLF1, KLHL26, COPE, DDX49, ARMC6, TMEM161A,
NR2C2AP, SUGP1, MAU2, PBX4, LPAR2, GMIP, ZNF506, ENSG00000267581, ZNF682, AC123912.2, ZNF100, ZNF43, ZNF724, ENSG00000269837, ZNF675, RPSA2, ZNF726, AC005381.1, CCNE1, TSHZ3, ENSG00000267662, DPY19L3, DPY19L3-DT, WDR88, KCTD15,
ENSG00000277013, ENSG00000289539, GARRE1, GPI, UBA2, LOC124904695, WTIP, ENSG00000271049, ZNF599, SCN1B, MIR6887, FAM187B2P, ENSG00000289845, FFAR3, AC002511.1, FFAR2, HCST, ENSG00000280194, ALKBH6, ENSG00000248101, LOC101927572, ENSG00000280023, ZFP82, ZNF850, ZNF850-DT,
ZNF829, ZNF383, ZNF793, ZNF793-AS1, ZNF540, ZNF571, PPP1R14A, RASGRP4, AC011455.1, CCER2, ENSG00000290031, ENSG00000288919, ZFP36, MAP3K10, ITPKC, EXOSC5, BCKDHA, AC011462.2, CEACAM4, CEACAM3, ERFL, XRCC1, PINLYP, ENSG00000290609, ZNF283,
ZNF45, ZNF222, ENSG00000267022, ENSG00000267144, ENSG00000224366, MIR4531, CEACAM16, CBLC, APOC1P1, AC011481.1, NKPD1, TRAPPC6A, RTN2, PPM1N, GIPR, SIX5, RSPH6A, FOXA3, PNMA8C, AC093503.2, STRN4, FKRP, C5AR2, EHD2, NOP53,
PLA2G4C, AC011466.1, GRWD1, LMTK3, CA11, MAMSTR, IZUMO1, TULP2, NUCB1-AS1, FTL, ENSG00000268669, ENSG00000269706, CD37, ENSG00000268157, RPS11, MIR6800, ENSG00000269352, SIGLEC11, SIGLEC16, AC008655.2, ENSG00000142539, C19orf48P, ENSG00000268581, SIGLEC9, ENSG00000267990,
SIGLECL1, ENSG00000267905, AC008750.5, CLDND2, ENSG00000269403, NKG7, SIGLEC10, ENSG00000268711, ENSG00000269181, ENSG00000268957, ENSG00000269580, ENSG00000268267, RPL9P33, SIGLEC5, FPR1, ZNF577, ZNF649-AS1, ZNF613, ZNF350, ZNF610, ZNF701, ZNF83, LOC122539214, ZNF888, ENSG00000269646,
ZNF321P, ZNF160, ZNF525, ZNF765, ZNF813, ENSG00000270347, NLRP12, LILRB3, LILRB2, LILRA5, CDC42EP5, KIR3DX1, LILRA2, NLRP7, ENSG00000267265, EPS8L1, ENSG00000267110, DNAAF3, LOC124904795, ENSG00000276570, BRSK1, TMEM238, SBK3, AC008735.2, ZNF583,
ZNF470, ZNF470-DT, PEG3, ZNF264, ZNF547, TRAPPC2B, ENSG00000268133, ZNF772, ENSG00000268163, ENSG00000268266, ZNF773, ZNF549, ZNF134, ZSCAN1, ZNF544, ENSG00000283515, ENSG00000279611, ENSG00000268543, ZNF132, ENSG00000269473, ZNF324, MZF1, ENSG00000269032, ACP1, ENSG00000233684,
ENSG00000289608, ENSG00000229550, GRASLND, ENSG00000230515, LOC100130731, AC007463.1, AC092617.1, ENSG00000225642, ASAP2, CYS1, AC092687.2, SLC66A3, E2F6, MIR4429, ENSG00000239899, AC012456.2, LOC105373432, MIR3125, LOC105373436, LOC100506474, AC011897.1, ENSG00000279663, AC008164.1, RHOB, ENSG00000290108,
HS1BP3, AC115619.1, LOC107985792, ENSG00000235497, KLHL29, RPS13P4, PFN4, ENSG00000276087, AC012073.1, ENSG00000217643, KIF3C, SLC35F6, TMEM214, AC013403.2, EMILIN1, TRIM54, MPV17, FOSL2-AS1, AC104695.3, RNA5SP89, LBH, ENSG00000280154, EHD3, DPY30, ENSG00000288937,
TTC27, LINC00486, ENSG00000119812, ENSG00000238038, FEZ2, QPCT, ENSG00000285925, RNU6-1116P, AC007391.3, LINC03063, ENSG00000290100, CYP1B1, AC009229.3, ENSG00000235586, THUMPD2, LOC101929667, AC007317.2, ENSG00000236533, LINC01913, KCNG3, OXER1, ENSG00000289082, ENSG00000232202, AC010883.1, ENSG00000252804,
RN7SL531P, PLEKHH2, C1GALT1C1L, DYNC2LI1, LINC01820, AC073283.2, BCYRN1, ENSG00000201010, STON1-GTF2A1L, NRXN1, ENSG00000225842, LOC105369165, ENSG00000231334, LOC100129434, ENSG00000270569, FANCL, AC007250.1, AC007100.1, RPL26P13, RPL21P33, ENSG00000212978, DEMA1, AC092155.1, OTX1, ENSG00000228872,
RN7SL341P, CEP68, VTRNA2-2P, ENSG00000214533, ENSG00000232046, PPIAP64, ENSG00000273398, PROKR1, ENSG00000289250, ADD2, LINC01143, ATP6V1B1-AS1, AC007881.4, PAIP2B, ENSG00000289327, ENSG00000289615, ALMS1, ENSG00000285068, ENSG00000271536, DGUOK-AS1, SLC4A5, RTKN, PCGF1, TLX2, DQX1,
SEMA4F, LOC102724482, LINC01291, LINC01293, AC106874.1, SH2D6, ENSG00000232504, CHMP3-AS1, PLGLB1, ENSG00000233999, RNU2-63P, LOC105374852, ENSG00000290104, IGKV4-1, IGKV5-2, ENSG00000291142, LINC03052, ENSG00000291126, CIAO1, AC021188.1, ITPRIPL1, LOC105373496, SEMA4C, ANKRD36, LOC124900516,
VWA3B, ENSG00000231822, AC079447.1, C2orf15, AFF3, AC092667.1, LONRF2, RPS6P3, PRCPP1, IL33R, SLC9A4, ENSG00000277527, LINC01102, LOC124900520, MRPS9-AS1, AC108058.1, ENSG00000230353, LINC01885, EDAR, MALL, ENSG00000236307, RN7SL297P, ENSG00000225496, TMEM87B, AC093675.1,
AC012442.2, PSD4, ENSG00000234997, ENSG00000289035, ZNG1B, AC110769.1, LOC124906194, ENSG00000236255, ENSG00000224967, LOC102723413, TMEM185B, GLI2, NIFK, GYPC, CYP27C1, GPR17, ENSG00000286873, RPL21P34, ENSG00000225448, ENSG00000226886, AC097532.2, AC097532.3, ENSG00000230992, NCKAP5-AS2, NCKAP5
